# methylation-dependent protein binding (GO:0140034)

Organism: Saccharomyces cerevisiae
Source: YeastEnrichr library GO Molecular Function 2018
Set type: genes annotated to a Gene Ontology molecular function

Genes (16):
CTI6, GIS1, RPH1, PHO23, YNG1, SGF29, YNG2, JHD1, NTO1, BYE1, CHD1, MSH6, SPP1, SET3, JHD2, ECM5
